Organism: Danio rerio
Source: FishEnrichr library GO Biological Process GeneRIF Predicted zscore
Set type: genes predicted for the term from their co-expression with genes already linked to it

Genes (126):
racgap1, tbx16, sall4, plk1, sox11b, nanog, elavl2, mkks, wnt8a, spns1, prpf8, avd, wee1, anln, top2a, snu13b, esco2, chd8, lnx2b, ccnb1, ambra1b, sass6, ror2, ctsba, piwil2,
pip5k1aa, axin1, pou5f3, ezh2, bmp15, fbl, ca15b, slc25a25a, ctcf, ccnb2, irag2, ahctf1, acvr1l, ncaph, kif11, micall2a, her5, mid1ip1l, jmjd6, ttk, cdc25b, tmprss4a, fgfr1a, micall2b, elavl1a,
akap12b, cdt1, tor1, nsmaf, gdf9, plrg1, smarca4a, ccne1, nolc1, gdf3, ddx39ab, urb2, cdk9, tnpo2a, sox19b, rad21a, cnp, rbpja, gspt1l, adar, nusap1, ruvbl2, vgll4l, ryk, rarab,
cdk2, tjp3, llgl1, lmo7b, eomesa, dvl2, rac1a, dnmt1, desi2, mylipa, epb41l5, foxh1, caprin2, nucleolin, buc, tdgf1, dtl, brca2, asz1, chd7, slc16a3b, cyp11a1.1, hcfc1a, unga, znf574,
gna13b, ninl, llgl2, bmb, cad, cdh1, cnot8, smad5, hdac1, med24, ncapd2, pak4, tbp, aspm, epcam, aurka, hmmr, ippk, snai1a, dnd1, uhrf1, ssrp1a, prmt6, vangl2, ctnnb2,
ctnna1

Set: positive regulation of cellular protein catabolic process (GO:1903364)
